# N-formyl peptide receptor activity

Organism: Mus musculus
Source: Gene Ontology annotations
Aspect: molecular function
Evidence codes: IBA biological aspect of ancestor; IDA direct assay; IEA electronic annotation; ISO sequence orthology

Combining with an N-formyl peptide to initiate a change in cell activity.

Genes annotated directly (7):
- Fpr-rs6 (formyl peptide receptor, related sequence 6): enables, IDA PMID:22859307; IBA
- Fpr-rs4 (formyl peptide receptor, related sequence 4): enables, IDA PMID:22859307; IBA
- Fpr2 (formyl peptide receptor 2): enables, IDA PMID:22859307; IBA
- Fpr-rs7 (formyl peptide receptor, related sequence 7): enables, IDA PMID:22859307; IBA
- Fpr-rs3 (formyl peptide receptor, related sequence 3): enables, IDA PMID:22859307; IBA
- Fpr1 (formyl peptide receptor 1): enables, IDA PMID:22859307; ISO; IBA; IEA; 1 more
- Fpr3 (formyl peptide receptor 3): enables, IBA

Identifier: GO:0004982
Synonyms: Fmet-leu-phe receptor
Parent terms: is a G protein-coupled peptide receptor activity
